amelogenesis imperfecta type 2A1
Homo sapiens, GenCC gene-disease validity submissions

Identifier: MONDO:0008772

Genes (1):
- KLK4 (kallikrein related peptidase 4): moderate (autosomal recessive, Ambry Genetics); strong (autosomal recessive, Labcorp Genetics (formerly Invitae)) PMID:15235027 PMID:19578120; strong (autosomal recessive, PanelApp Australia) PMID:15235027 PMID:23355523
